PMC8724304-Table 6.xlsx-Down Pathway2Protein-Gene Name
Homo sapiens, Enrichr library Rummagene signatures

Study: PMC8724304
Set type: gene sets mined from supplementary tables of open-access papers
Resource: https://rummagene.com/

Labelled down (51):
APOA2 APOA4 APOA5 APOB APOC1 APOC2 APOC3 APOE APOL1 APOL2 AQP1 ARHGEF6 C5 CALM1 CD247 CDK5 CFB CLTB COL1A2 COL6A1 COL6A3 CORO1A CTSD DIAPH1 DPP4
ESD EXOC2 EZR F11 FABP5 FABP5P3 GANAB GOT1 HCLS1 INPP5D KLKB1 KNG1 MAN1A1 MAPK3 MSN NCKAP1L NHERF2 NOTCH3 PROC PTPN1 RRAS SLC2A2 TFPI THBS4 TKT
YWHAE
